GO term: cell wall organization
Species: Pseudomonas aeruginosa PAO1
Database: Gene Ontology annotations
Description: A process that results in the assembly, arrangement of constituent parts, or disassembly of the cell wall, the rigid or semi-rigid envelope lying outside the cell membrane of plant, fungal and most prokaryotic cells, maintaining their shape and protecting them from osmotic lysis.
Identifier: GO:0071555
Synonyms: cell wall organisation; cell wall organisation in other organism; cell wall organization at cellular level; cell wall organization in other organism; cellular cell wall organisation; cellular cell wall organization
Parent terms: is a external encapsulating structure organization; is a cell wall organization or biogenesis
Aspect: biological process
Evidence codes: IBA biological aspect of ancestor; IEA electronic annotation

Genes annotated directly: involved in, IBA (7):
ftsI, mraY, murB, PA5514, pbpA, pbpC, wbpL

Genes annotated directly: involved in, IEA (14):
cupA2, cupA5, cupB2, cupB4, cupC2, mpl, mrcB, murF, PA0499, PA0732, PA2854, PA3756, PA4562, PA4651
